Compound: Cyclostellettamine derivative
Species: Homo sapiens
Database: Probes & Drugs

Targets (11):
- HDAC6 (histone deacetylase 6): biochemical pActivity 4.77
- HDAC8 (histone deacetylase 8): biochemical pActivity 4.77
- HDAC10 (histone deacetylase 10): biochemical pActivity 4.77
- HDAC9 (histone deacetylase 9): biochemical pActivity 4.77
- HDAC1 (histone deacetylase 1): biochemical pActivity 4.77
- HDAC2 (histone deacetylase 2): biochemical pActivity 4.77
- HDAC7 (histone deacetylase 7): biochemical pActivity 4.77
- HDAC4 (histone deacetylase 4): biochemical pActivity 4.77
- HDAC3 (histone deacetylase 3): biochemical pActivity 4.77
- HDAC5 (histone deacetylase 5): biochemical pActivity 4.77
- HDAC11 (histone deacetylase 11): biochemical pActivity 4.77
